hsa-mir-663a
Homo sapiens, Enrichr library Enrichr Users Contributed Lists 2020

Set type: gene lists contributed by users
Resource: https://maayanlab.cloud/Enrichr

Genes (57):
MAP4, TOR4A, EFNA5, PRSS22, GALNT2, MDM4, SACK1D, QKI, SPSB3, USP2, NLE1, EEF1A2, CEBPB, CALB2, TAPBP, POU3F1, HSPG2, LRCH4, CDK16, NAV2, CALR, TNS4, GATAD2B, KMT2A, VASP,
XPO6, UBR4, PIK3CD, PITPNM2, PBX1, MEF2D, LRRC8A, HMGA1, SPRY4, HOXB8, ARL8A, ZNF385A, SLC7A5, AKT1S1, CYTH2, CLCN7, FOSB, SBF1, MYL9, HRAS, DLC1, JUNB, DBN1, ARAF, JUND,
PLIN4, PCGF3, TGFB1, NRGN, SCAMP4, FKBP8, BRD3
